Organism: Homo sapiens
Source: Harmonizome dataset GO Molecular Function Annotations 2023
Set type: molecular function
Association: gene-molecular function associations from curated gene annotations
Measurement: association by literature curation

Genes (30):
- ACTMAP (actin maturation protease)
- ANPEP (alanyl aminopeptidase, membrane)
- BLMH (bleomycin hydrolase)
- CTSH (cathepsin H)
- CXCR4 (C-X-C motif chemokine receptor 4)
- ENPEP (glutamyl aminopeptidase)
- ERAP1 (endoplasmic reticulum aminopeptidase 1)
- ERAP2 (endoplasmic reticulum aminopeptidase 2)
- JMJD7 (jumonji domain containing 7)
- KDM8 (lysine demethylase 8 (putative))
- LNPEP (leucyl and cystinyl aminopeptidase)
- LOC440434
- LTA4H (leukotriene A4 hydrolase)
- LVRN (laeverin)
- METAP1 (methionyl aminopeptidase 1)
- METAP1D (methionyl aminopeptidase type 1D, mitochondrial)
- METAP2 (methionyl aminopeptidase 2)
- MMP14 (matrix metallopeptidase 14)
- MMP15 (matrix metallopeptidase 15)
- MMP16 (matrix metallopeptidase 16)
- MMP17 (matrix metallopeptidase 17)
- NAALADL1 (N-acetylated alpha-linked acidic dipeptidase like 1)
- NPEPPS (aminopeptidase puromycin sensitive)
- RNPEP (arginyl aminopeptidase)
- RNPEPL1 (arginyl aminopeptidase like 1)
- TPP2 (tripeptidyl peptidase 2)
- TRHDE (thyrotropin releasing hormone degrading enzyme)
- XPNPEP1 (X-prolyl aminopeptidase 1)
- XPNPEP2 (X-prolyl aminopeptidase 2)
- XPNPEP3 (X-prolyl aminopeptidase 3)

Set: aminopeptidase activity
Catalysis of the hydrolysis of N-terminal amino acid residues from in a polypeptide chain. (Gene Ontology, GO_0004177)
Link: http://amigo.geneontology.org/amigo/term/GO:0004177
